# ZNF746 (zinc finger protein 746)

Organism: Homo sapiens
Source: ChEA3 tissue library, other lower GI
Content: genes co-expressed with the factor in samples of this tissue

Co-expressed genes (300):
COPZ2, EFEMP2, RAB3IL1, MARVELD1, GYPC, C1QTNF6, HOXD11, C1QTNF1, WNT4, CD248, FOXL2, WNT5B, CCDC184, AEBP1, EBF4, PLPPR2, GLIPR2, TAFA5, ZYX, HIC1, TPST1, PPP1R18, MXRA8, BMP1, NDN,
CDIP1, ISLR, RASA3, GPC1, TWIST2, MFGE8, NXN, NOC2LP1, PCDHGC3, SLC4A3, NAB2, ADRA2C, SERPINH1, LY6E, CLIP3, IFFO1, KIF26A, SYNGR1, HHIPL1, MMP17, VASN, RTL5, CBX6, CCDC85B, TSKU,
OSR2, PCOLCE, RFTN1, DCTD, RP11-436M15.1, DPYSL4, ASPHD1, MEIS3, DTX1, KCTD17, SHISA4, RPS8P10, THY1, TBL1X, FSCN1, PLPP1, OSBPL5, TGFB1I1, COLGALT1, TBX2, EHD2, CORO2B, RP11-983G14.3, TSPAN9, P3H3,
BIN1, RARG, EVA1B, SNX8, CPZ, SH3PXD2B, CHPF2, EVC2, ROR2, GPSM1, MAGED4B, EPHB6, ZCCHC24, MAMSTR, FYN, SSC5D, INSRR, OLFML3, BMERB1, ESPNL, SMARCD3, OAF, SLC12A4, SLC24A3, GPX8,
STXBP1, BCORL1, IGFBP4, HAND2, GP1BB, PDGFRB, NCKAP5L, EMP3, BRF2, CALHM2, NR2F1, ST6GALNAC4, CCIN, GFPT2, PDLIM4, PLPP3, STRA6, PPP1R14A, RAB34, RIPOR3, FXYD5, NFATC4, LITAF, TUBB6, POLR3D,
CNRIP1, FAM20A, ADAMTS7, FAM114A1, FKBP7, HSPB6, TSHZ3, WNT2, SNAP47, FKBP10, IGFBP6, AP2A1, FHL3, SDK1, PIANP, SPON2, GNB3, FBLN2, ZFYVE1, SRRM3, EEFSEC, CDC42EP2, SCARF2, POMGNT2, RP11-231P20.6,
EFS, LGALS1, PPRC1, UBE2E2, CRTAP, NUMBL, PTH1R, PDLIM2, RCN3, GAL3ST4, CHST7, RTN4R, HOXA10, ZNF346, ZNF618, TUBG2, CSDC2, IL15RA, FAM131B, AHDC1, SIGMAR1, ELFN1, REM1, NSMF, CENPO,
MRGPRF, RAMP1, PNMA6A, KCNK4, NRXN2, TMEM158, FGD1, METAP1D, NKD2, KCND1, TSPAN4, TEAD2, SRM, DCP1B, PHLDB1, AL589743.1, SELENOM, SERPINF1, CAVIN3, MYC, RTL8C, GALNT17, SNX21, P3H2, ADAMTS12,
WDR86, STMN3, TCF7L2, CATSPERZ, HSPA12B, C11orf68, TCF7L1, RAB31, MRAS, ADISSP, CCDC28B, TFE3, CTSK, EFHD1, HTRA1, SYTL4, FNDC4, MDGA1, SEPTIN5, C8orf58, CMTM3, H3P44, TP53, PLAC9, IGFBP2,
LINC02572, FBLIM1, NLGN2, RP3-337H4.6, TMEM256-PLSCR3, EIF4EBP1, TGM2, LOC102724560, IQSEC1, RASL11B, PRAF2, CHST14, CTIF, PI4K2A, ZNF580, PPIC, TLE4, CH17-12M21.1, UCN2, RAB7B, FBXO17, CAMKK1, SHISAL1, MMP2, CUX1,
KCTD2, ASH2L, GPR161, CYP21A2, FXYD1, F10, BYSL, RP11-254B13.4, CARD9, SLC26A10P, SMIM45, RP11-426L16.10, ANKRD13B, CTD-2090I13.3, PLXNA1, DLGAP4, COLEC11, CLEC11A, SLC2A8, TCTN3, C1QTNF5, HK1, ASAP3, CHST3, ZNF358,
RTN2, PPP1R3F, CNTNAP1, FHOD1, CTSF, PCBP3, PLCD1, COL1A1, SCARA3, DAPK3, SLC15A3, RP11-389O22.4, RP11-220D10.1, APOD, CAMK1, PCBP4, SHC1, PLAT, CTSC, SV2A, GSG1L, SLC16A2, FBLN5, PTGES, TIPE2
